microRNA set: THAP12
Species: Homo sapiens
Database: miEAA, miRTarBase mature

microRNAs (4):
- hsa-miR-24-3p
- hsa-miR-34a-5p
- hsa-miR-98-5p
- hsa-miR-7-5p
